Structure: myeloid lineage restricted progenitor cell
Species: Danio rerio
Database: Alliance of Genome Resources curated wild-type expression
Description: A progenitor cell restricted to the myeloid lineage.
Identifier: ZFA:0009356
Synonyms: myeloid progenitor cells
Parent terms: is a hematopoietic cell
Child terms with annotated genes: erythroid progenitor cell (10); neutrophil progenitor cell (4); myeloblast (1)
Aspect: zebrafish anatomy

Genes expressed here (7):
- spi1b (Spi-1 proto-oncogene b): (Pharyngula:Prim-25, RNA in situ) PMID:11900976; (Pharyngula:Prim-25, RNA in situ) PMID:34588613; 17 more
- nrros (negative regulator of reactive oxygen species): (Pharyngula:Prim-5, RNA in situ) PMID:19308258
- lcp1 (lymphocyte cytosolic protein 1 (L-plastin)): (Segmentation:26+ somites, RNA in situ) PMID:17090656; (Pharyngula:Prim-5, RNA in situ) PMID:16914492; 1 more
- irf8 (interferon regulatory factor 8): (Segmentation:14-19 somites, RNA in situ) PMID:25044883
- mpx (myeloid-specific peroxidase): (Pharyngula:Prim-5, RNA in situ) PMID:16914492; (Segmentation:26+ somites, RNA in situ) PMID:17090656
- lyz (lysozyme): (Pharyngula:Prim-25, RNA in situ) PMID:11900976
- gata1a (GATA binding protein 1a): (Pharyngula:Prim-5, RNA in situ) PMID:23416069; (Larval:Protruding-mouth, RNA in situ) PMID:23416069

Further genes annotated to more specific terms (9):
tal1 drl hbae1.1 cebp1 myb alas2 epor apoeb ikzf1
